Disease: brachial plexus neuropathy
Species: Homo sapiens
Database: Rat Genome Database disease ontology annotations
Description: A peripheral nervous system disease that is characterized by damage to nerves in the upper shoulder of the brachial plexus, an area where nerves from the spinal cord branch into the arm nerves.
Identifier: DOID:3690
Synonyms: brachial plexopathies; Brachial Plexopathy; Brachial Plexus Disease; brachial plexus diseases; Brachial Plexus Disorder; brachial plexus disorders
Parent terms: is a neuropathy
Child terms with annotated genes: amyotrophic neuralgia (1); brachial plexus neuritis (1)
Evidence codes: IAGP association of genotype and phenotype

Genes annotated directly (1):
- LZTR1 (leucine zipper like post translational regulator 1): IAGP from ClinVar

Further genes annotated to more specific terms (1):
SEPTIN9
